carboxyl- or carbamoyltransferase activity
Candidozyma auris, Gene Ontology annotations

Catalysis of the transfer of a carboxyl- or carbamoyl group from one compound (donor) to another (acceptor).

Identifier: GO:0016743
Synonyms: carboxyl- and carbamoyltransferase activity
Parent terms: is a transferase activity, transferring one-carbon groups
Child terms with annotated genes: aspartate carbamoyltransferase activity (1)
Aspect: molecular function
Evidence codes: IEA electronic annotation

Genes annotated directly: enables, IEA (4):
- B9J08_004798
- CJI97_004654
- CJI97_002269
- B9J08_002078
